Relations of Homo sapiens MYH7 in curated interaction databases, through Pathway Commons

MYH7 interacts with AAR2 (BioGRID) [PMID 33961781]; ACTN2 (BioGRID) [PMID 26344197]; ACTN3 (BioGRID) [PMID 26344197]; AFF1 (IntAct/BioGRID) [PMID 26496610]; AGRN (BioGRID) [PMID 29872149]; AKAP17A (IntAct/BioGRID) [PMID 28514442, 33961781]; ASAH2 (BioGRID) [PMID 33961781]; ATP6V1D (IntAct/BioGRID) [PMID 26496610]; AURKC (IntAct/BioGRID) [PMID 32707033]; BAP1 (BioGRID) [PMID 35446349]; BTF3 (BioGRID) [PMID 33644029]; CCDC69 (BioGRID) [PMID 33961781]; CCNQ (IntAct/BioGRID) [PMID 26496610]; CDCA8 (IntAct/BioGRID) [PMID 26186194, 28514442, 33961781]; CDK3 (BioGRID) [PMID 36736316]; CFAP141 (BioGRID) [PMID 33961781]; CFTR (IntAct/BioGRID) [PMID 26618866]; CHRM5 (IntAct/BioGRID) [PMID 28298427]; CLINT1 (IntAct/BioGRID) [PMID 26496610]; CLSPN (IntAct/BioGRID) [PMID 26496610]; CLVS2 (IntAct/BioGRID) [PMID 32296183]; DCAF6 (BioGRID) [PMID 36688959]; DISC1 (IntAct/BioGRID) [PMID 12812986]; DVL2 (BioGRID) [PMID 34299191]; ECD (IntAct/BioGRID) [PMID 28514442, 33961781].
MYH7 interacts with ECPAS (BioGRID) [PMID 20682791]; ESR2 (IntAct) [PMID 21182203]; FAM124B (BioGRID) [PMID 33961781]; FKBP6 (BioGRID) [PMID 33961781]; GJA1 (BioGRID) [PMID 35391932]; HDAC1 (BioGRID) [PMID 33961781]; KEAP1 (IntAct/BioGRID) [PMID 26496610]; KLHL9 (BioGRID) [PMID 33961781]; KRT40 (BioGRID) [PMID 33961781]; KXD1 (IntAct/BioGRID) [PMID 25416956]; LACTB2 (BioGRID) [PMID 33961781]; LATS1 (BioGRID) [PMID 33961781]; LHPP (BioGRID) [PMID 33961781]; LIMS1 (BioGRID) [PMID 26186194, 33961781]; LRRC39 (IntAct) [PMID 20847312]; LZTR1 (BioGRID) [PMID 33961781]; MECOM (BioGRID) [PMID 33961781]; MYBPC3 (IntAct) [PMID 23980194, 30623132]; MYH4 (BioGRID) [PMID 33961781]; MYOM2 (IntAct/BioGRID) [PMID 23414517]; NTHL1 (IntAct/BioGRID) [PMID 17353931]; PDCD6 (IntAct/BioGRID) [PMID 26496610]; POLD1 (IntAct/BioGRID) [PMID 26496610]; POLR2L (BioGRID) [PMID 33961781]; PPP3R1 (IntAct/BioGRID) [PMID 26496610].
MYH7 interacts with PRDX5 (IntAct/BioGRID) [PMID 26496610]; PRKAG2 (IntAct/BioGRID) [PMID 32707033]; PRKAR1B (BioGRID) [PMID 33961781]; PSMD4 (BioGRID) [PMID 12601813]; RBPJ (IntAct/BioGRID) [PMID 25609649]; RBSN (BioGRID) [PMID 33961781]; RND1 (BioGRID) [PMID 30797814]; RNF167 (IntAct/BioGRID) [PMID 23414517]; ROGDI (IntAct/BioGRID) [PMID 26186194, 28514442, 33961781]; RSPH6A (BioGRID) [PMID 33961781]; SEC61B (IntAct/BioGRID) [PMID 26496610]; SHD (BioGRID) [PMID 33961781]; SIRT6 (IntAct/BioGRID) [PMID 26496610]; SIX1 (IntAct/BioGRID) [PMID 26186194, 28514442, 33961781]; SLC39A3 (BioGRID) [PMID 33961781]; SNAPIN (IntAct/BioGRID) [PMID 23414517]; SPTAN1 (IntAct/BioGRID) [PMID 26496610]; STK3 (BioGRID) [PMID 36736316]; STK4 (BioGRID) [PMID 36736316]; SYT3 (IntAct/BioGRID) [PMID 28514442, 33961781]; TAF11 (IntAct/BioGRID) [PMID 26496610]; TAF6L (BioGRID) [PMID 33961781]; TARS3 (IntAct/BioGRID) [PMID 26496610]; TEAD1 (HPRD) [PMID 8253797]; TEAD3 (HPRD) [PMID 12861002].
MYH7 interacts with TEAD4 (HPRD) [PMID 12861002]; TGS1 (BioGRID) [PMID 33961781]; TLE3 (IntAct/BioGRID) [PMID 28514442, 33961781]; TMEM260 (IntAct/BioGRID) [PMID 26186194, 28514442, 33961781]; TNNI1 (BioGRID) [PMID 26344197]; TPM2 (BioGRID) [PMID 26344197]; TRIM37 (BioGRID) [PMID 33194618]; TRIM6 (BioGRID) [PMID 31992359]; TSPAN33 (BioGRID) [PMID 33961781]; TULP3 (IntAct/BioGRID) [PMID 23414517]; WWOX (BioGRID) [PMID 24550385]; YWHAQ (BioGRID) [PMID 20618440]; YWHAZ (IntAct) [PMID 20618440]; ZSCAN5A (BioGRID) [PMID 33961781].